# Erythrocyte Amp Deaminase Deficiency

Organism: Homo sapiens
Source: Rat Genome Database disease ontology annotations
Evidence codes: EXP inferred from experiment; IAGP association of genotype and phenotype

Genes annotated directly (1):
- AMPD3 (adenosine monophosphate deaminase 3): EXP from CTD; IAGP from ClinVar; IAGP from OMIM; 2 more

Identifier: DOID:9006043
Synonyms: AMPD3-RELATED CONDITION
Parent terms: is a muscular disease
